Organism: Homo sapiens
Source: miEAA, miRTarBase mature

microRNAs (10):
hsa-miR-222-3p, hsa-miR-218-5p, hsa-miR-1185-5p, hsa-miR-181d-5p, hsa-miR-376a-3p, hsa-miR-125b-5p, hsa-miR-181b-5p, hsa-miR-181a-5p, hsa-miR-181c-5p, hsa-miR-34a-5p

microRNA set: SORT1
